Relations of Saccharomyces cerevisiae CPD1 in curated interaction databases, through Pathway Commons

CPD1 interacts with NAB2 (BioGRID) [PMID 19840948].